negative regulation of delayed rectifier potassium channel activity (GO:1902260)
Homo sapiens, miEAA, GO Annotations indirect mature

microRNAs (200):
hsa-miR-361-3p, hsa-miR-4458, hsa-miR-612, hsa-miR-6804-5p, hsa-miR-4276, hsa-miR-4677-3p, hsa-miR-6851-5p, hsa-miR-149-3p, hsa-miR-3154, hsa-miR-205-3p, hsa-miR-129-5p, hsa-miR-3606-3p, hsa-miR-3677-5p, hsa-miR-8068, hsa-miR-194-3p, hsa-miR-3689d, hsa-miR-504-3p, hsa-miR-143-5p, hsa-miR-30d-3p, hsa-miR-603, hsa-miR-24-3p, hsa-miR-1207-5p, hsa-miR-216b-3p, hsa-miR-6870-5p, hsa-miR-3672,
hsa-miR-335-5p, hsa-miR-6757-3p, hsa-miR-513a-3p, hsa-miR-3074-3p, hsa-miR-4525, hsa-let-7g-5p, hsa-miR-491-5p, hsa-miR-6857-5p, hsa-miR-4679, hsa-miR-5698, hsa-let-7i-5p, hsa-miR-8085, hsa-miR-624-5p, hsa-miR-6879-3p, hsa-miR-377-5p, hsa-miR-6803-5p, hsa-miR-8055, hsa-miR-4474-5p, hsa-miR-1247-3p, hsa-miR-6864-3p, hsa-miR-6835-5p, hsa-miR-661, hsa-miR-6514-3p, hsa-miR-302a-5p, hsa-miR-4796-3p,
hsa-miR-431-3p, hsa-miR-6794-5p, hsa-miR-6799-5p, hsa-miR-8076, hsa-miR-98-5p, hsa-miR-6739-5p, hsa-miR-5700, hsa-miR-8088, hsa-miR-4743-3p, hsa-miR-30e-3p, hsa-miR-4763-3p, hsa-miR-196a-3p, hsa-miR-4282, hsa-miR-4739, hsa-miR-764, hsa-miR-7110-5p, hsa-miR-4668-5p, hsa-let-7c-5p, hsa-miR-578, hsa-miR-383-3p, hsa-miR-6086, hsa-miR-106a-3p, hsa-miR-125a-3p, hsa-miR-6807-5p, hsa-miR-4424,
hsa-miR-4736, hsa-miR-6797-3p, hsa-miR-203a-3p, hsa-miR-6881-3p, hsa-miR-4510, hsa-miR-552-3p, hsa-miR-550a-3p, hsa-miR-202-3p, hsa-miR-3934-5p, hsa-miR-7977, hsa-miR-513c-3p, hsa-miR-548c-3p, hsa-let-7f-5p, hsa-miR-1249-5p, hsa-miR-5693, hsa-miR-6880-5p, hsa-miR-939-3p, hsa-miR-4728-5p, hsa-miR-7111-3p, hsa-miR-1285-3p, hsa-miR-526b-5p, hsa-miR-5189-5p, hsa-miR-200c-5p, hsa-miR-6133, hsa-miR-625-5p,
hsa-miR-6873-5p, hsa-miR-3175, hsa-miR-3179, hsa-miR-3688-3p, hsa-miR-6840-3p, hsa-miR-6773-3p, hsa-miR-6868-5p, hsa-miR-877-3p, hsa-miR-6847-3p, hsa-miR-6825-3p, hsa-miR-3150a-3p, hsa-miR-30a-3p, hsa-miR-6888-3p, hsa-let-7b-5p, hsa-miR-6076, hsa-miR-6130, hsa-miR-8082, hsa-miR-6129, hsa-let-7a-5p, hsa-miR-6797-5p, hsa-miR-34a-5p, hsa-miR-6776-5p, hsa-miR-455-3p, hsa-miR-4743-5p, hsa-miR-4723-5p,
hsa-miR-7845-5p, hsa-miR-5585-3p, hsa-miR-4716-3p, hsa-miR-654-3p, hsa-miR-4434, hsa-let-7d-5p, hsa-miR-4481, hsa-miR-9-5p, hsa-miR-6514-5p, hsa-miR-4778-5p, hsa-miR-939-5p, hsa-miR-3153, hsa-let-7e-5p, hsa-miR-4516, hsa-miR-6752-5p, hsa-miR-548az-5p, hsa-miR-6751-5p, hsa-miR-1321, hsa-miR-6770-5p, hsa-miR-6134, hsa-miR-6782-5p, hsa-miR-5093, hsa-miR-3120-5p, hsa-miR-4472, hsa-miR-598-5p,
hsa-miR-6860, hsa-miR-4756-5p, hsa-miR-6887-5p, hsa-miR-6756-5p, hsa-miR-6731-5p, hsa-miR-215-3p, hsa-miR-6842-5p, hsa-miR-218-5p, hsa-miR-503-5p, hsa-miR-4524a-3p, hsa-miR-6825-5p, hsa-miR-6785-5p, hsa-miR-7847-3p, hsa-miR-6733-5p, hsa-miR-4534, hsa-miR-92a-2-5p, hsa-miR-4447, hsa-miR-3613-3p, hsa-miR-5681a, hsa-miR-4500, hsa-miR-6811-3p, hsa-miR-665, hsa-miR-6780a-3p, hsa-miR-6878-5p, hsa-miR-4745-5p,
hsa-miR-4284, hsa-miR-7111-5p, hsa-miR-1275, hsa-miR-4450, hsa-miR-5010-5p, hsa-miR-211-3p, hsa-miR-8485, hsa-miR-214-5p, hsa-miR-6883-5p, hsa-miR-6516-5p, hsa-miR-7150, hsa-miR-6499-3p, hsa-miR-6795-5p, hsa-miR-1-3p, hsa-miR-3187-5p, hsa-miR-122-5p, hsa-miR-6127, hsa-miR-6763-5p, hsa-miR-1296-3p, hsa-miR-144-5p, hsa-miR-5703, hsa-miR-548t-5p, hsa-miR-4665-5p, hsa-miR-6766-5p, hsa-miR-1343-5p
